Gene list: FARSA
Species: Homo sapiens
Database: Enrichr library Enrichr Submissions TF-Gene Coocurrence
Set type: genes that most often occur with a transcription factor in gene lists submitted by users
Resource: http://amp.pharm.mssm.edu/Enrichr

Genes (299):
CAD, SERBP1, TRIM28, RPS10, GRPEL1, KPNA2, FASN, RPS14, RRP12, TCP1, CCT4, HMGA1, HSPB1, DNAJA1, RPL13, PPAN, BYSL, TUFM, MCM2, GARS1, TIMM13, NARS1, GTPBP4, RANGAP1, ADRM1,
KPNB1, TIMM50, RPL10A, HOOK1, NAPSA, C1QBP, ATIC, VDAC1, RAN, ILF2, P4HB, RPS8, POLR1G, SRSF1, PABPC1, IMPDH2, PRNP, CYC1, MRPL4, FBL, VARS1, NUCLEOLIN, TUBA4A, MIF, ACTG1,
MTHFD1, HSPA5, PSMA5, DDR2, MCM4, RPLP0, MCM6, HYOU1, APRT, HNRNPF, ABCE1, POLD2, TOP2A, TUBA1B, U2AF2, CDK1, LDHA, EIF6, MYH9, TPI1, PSMD11, PPP2R1A, FARSB, TUBB4B, PRMT1,
PKN1, PSMB3, HNRNPK, MYC, HSPA4, ACTB, DDOST, YBX1, PES1, CCT2, CALR, DKC1, SRSF2, DCTPP1, PPIF, HNRNPM, MYBBP1A, DDX39A, RPS3, PRKCSH, NHP2, EIF3I, RPLP2, RUVBL1, NCOA3,
TIMM10, VCP, PRPF19, ALYREF, PPIA, CCT6A, SSRP1, PSMB5, ACTN1, PHB1, POLR1B, PAICS, AARS1, MCM5, UTP4, FANCA, EBNA1BP2, RPL8, MRTO4, EIF5A, EIF3B, HSPH1, SNRPD1, NUDC, RPS24,
TARS1, PSMC5, PPA1, CFL1, PHGDH, CCT5, GART, GPI, EIF3D, KHSRP, HSP90AA1, YARS1, MRPL41, ENO1, WDR43, MLF2, EEF2, CCT8, FKBP4, RPS16, PRMT5, NOP2, SF3B3, POLR2E, PRDX1,
PSMD3, RPL14, EIF4A3, ETF1, NPM1, HSPA9, EIF4A1, AHCY, MRPS12, WDR74, HOOK2, PA2G4, NOP56, HSPA8, PSMA7, CDC37, PSMD14, PUF60, RRP9, BOP1, HNRNPA1, TUBA1C, TOMM40, ILF3, PSMD2,
RPL36, DNMT1, RPL18, PSMC3, MRPS7, SRM, TFRC, DNPEP, MCM3, RCC1, CCT3, ATP5F1D, MAT2A, AK2, NOL6, LONP1, FLNA, SNRPB, PFN1, KARS1, AURKB, TUBB, IPO5, CCDC86, DHX15,
EIF3G, PGAM1, NOP16, H2AX, HNRNPU, RPL4, GNL3, CSE1L, ACOT7, PPRC1, SRSF3, RPS9, IMP4, RPL3, GRWD1, GAPDH, NOLC1, RRS1, FEN1, PITRM1, PHB2, PRDX2, CCT7, PCNA, ALDOA,
TUBB6, RRM2, RPSA, BHLHE40, RPS11, APEX1, MRPL12, RPS2, HSPE1, FLNB, ATP5F1B, UQCRC1, EIF3A, HSP90AB1, IARS1, LMNA, EEF1D, LRRC59, SLC25A5, MCM7, ATP5F1A, RUVBL2, PSMC4, DDX21, NME1,
SFPQ, TRAP1, AIMP2, HSPD1, PGK1, PTBP1, NAT10, SRSF7, LRIG1, EPRS1, STOML2, NOC4L, DDB1, EIF4G1, MDH2, RSL1D1, RACK1, ATAD3A, TRAF3, EEF1A1, ANXA2, PKM, RPL12, SARS1, CTPS1,
RARS1, SNU13, LSM4, PARP1, RANBP1, ACLY, TUBG1, ARHGDIA, DHX9, SET, HNRNPA2B1, HNRNPC, WARS1, RPS5, G3BP1, STIP1, SHMT2, BANF1, SLC25A3, EIF2S1, SYNCRIP, RPS15, NOP58, HNRNPAB
